Brilliant green cation
Homo sapiens, Probes & Drugs

Targets (9):
- BLA(TEM-2): cellular pActivity 5.32
- FBXO3 (F-box protein 3): biochemical pActivity 4.75
- FFP: biochemical pActivity 5.0
- FTL (ferritin light chain): biochemical pActivity 4.4
- HDAC6 (histone deacetylase 6): biochemical pActivity 5.89
- HSP90AA1 (heat shock protein 90 alpha family class A member 1): biochemical pActivity 6.12
- PF3D7_1443900: biochemical pActivity 5.96
- RORC (RAR related orphan receptor C): biochemical pActivity 5.03
- TLR9 (toll like receptor 9): cellular pActivity 5.82
